# MP:0008578 decreased circulating interferon-gamma level

Organism: Mus musculus
Source: Enrichr library MGI Mammalian Phenotype 2017
Set type: genes associated with a phenotype

Genes (21):
- Stat4 (signal transducer and activator of transcription 4)
- Tnf (tumor necrosis factor)
- Il18 (interleukin 18)
- Cxcl16 (C-X-C motif chemokine ligand 16)
- Il12b (interleukin 12b)
- Usp18 (ubiquitin specific peptidase 18)
- Map3k14 (mitogen-activated protein kinase kinase kinase 14)
- Cd19 (CD19 antigen)
- Irf1 (interferon regulatory factor 1)
- Trpm2 (transient receptor potential cation channel, subfamily M, member 2)
- Flt3 (FMS-like tyrosine kinase 3)
- Ccr1 (C-C motif chemokine receptor 1)
- Il2 (interleukin 2)
- Ticam1 (TIR domain containing adaptor molecule 1)
- Il27ra (interleukin 27 receptor, alpha)
- Stat1 (signal transducer and activator of transcription 1)
- Irak4 (interleukin-1 receptor-associated kinase 4)
- Rasal3 (RAS protein activator like 3)
- Ifngr1 (interferon gamma receptor 1)
- Atf2 (activating transcription factor 2)
- Lta (lymphotoxin A)
